# OPHIOBOLIN O

Organism: Homo sapiens
Source: DGIdb

Targets (6):
- MAPK14 (mitogen-activated protein kinase 14): DTC
- MAPK11 (mitogen-activated protein kinase 11): DTC
- MAPK13 (mitogen-activated protein kinase 13): DTC
- MAPK3 (mitogen-activated protein kinase 3): DTC
- MAPK12 (mitogen-activated protein kinase 12): DTC
- MAPK1 (mitogen-activated protein kinase 1): DTC
